Organism: Danio rerio
Source: Gene Ontology annotations
Aspect: biological process
Evidence codes: IBA biological aspect of ancestor

Genes annotated directly (2):
- slc7a2 (solute carrier family 7 member 2): involved in, IBA
- slc7a1a (solute carrier family 7 member 1a): involved in, IBA

GO term: L-arginine import across plasma membrane
The directed movement of L-arginine from outside of a cell, across the plasma membrane and into the cytosol.
Identifier: GO:0097638
Synonyms: L-arginine import into cell
Parent terms: is a amino acid import across plasma membrane; is a L-arginine transmembrane transport
